abnormality of the dental root
Homo sapiens, Harmonizome dataset HPO Gene-Disease Associations

An abnormality of the dental root. (Human Phenotype Ontology, HP_0006486)

Link: http://compbio.charite.de/hpoweb/showterm?id=HP:0006486
Set type: phenotype
Association: gene-phenotype associations by mapping disease genes to disease phenotypes
Measurement: association by data aggregation

Genes (19):
- OCRL (OCRL inositol polyphosphate-5-phosphatase)
- FGF3 (fibroblast growth factor 3)
- FGF10 (fibroblast growth factor 10)
- WDR35 (WD repeat domain 35)
- KL (klotho)
- TP63 (tumor protein p63)
- FGFR3 (fibroblast growth factor receptor 3)
- FGF23 (fibroblast growth factor 23)
- GALNT3 (polypeptide N-acetylgalactosaminyltransferase 3)
- DLX3 (distal-less homeobox 3)
- SMOC2 (SPARC related modular calcium binding 2)
- WDR19 (WD repeat domain 19)
- FGFR2 (fibroblast growth factor receptor 2)
- IFT122 (intraflagellar transport 122)
- IFT43 (intraflagellar transport 43)
- FLII (FLII actin remodeling protein)
- EDA (ectodysplasin A)
- RAI1 (retinoic acid induced 1)
- GJA1 (gap junction protein alpha 1)
